Organism: Homo sapiens
Source: Enrichr library lncHUB lncRNA Co-Expression
Set type: genes whose expression correlates most with the named gene across public RNA-seq samples
Resource: https://amp.pharm.mssm.edu/lnchub/

Genes (100):
- AKAIN1 (A-kinase anchor inhibitor 1)
- AMPD2 (adenosine monophosphate deaminase 2)
- APLP1 (amyloid beta precursor like protein 1)
- ARC (activity regulated cytoskeleton associated protein)
- ATP1A3 (ATPase Na+/K+ transporting subunit alpha 3)
- BEGAIN (brain enriched guanylate kinase associated)
- BEX1 (brain expressed X-linked 1)
- BSCL2 (BSCL2 lipid droplet biogenesis associated, seipin)
- CAMK2N2 (calcium/calmodulin dependent protein kinase II inhibitor 2)
- CAMK4 (calcium/calmodulin dependent protein kinase IV)
- CCDC181 (coiled-coil domain containing 181)
- CCDC184 (coiled-coil domain containing 184)
- CDH18 (cadherin 18)
- CDK5R2 (cyclin dependent kinase 5 regulatory subunit 2)
- CELF3 (CUGBP Elav-like family member 3)
- CELF4 (CUGBP Elav-like family member 4)
- CFAP20 (cilia and flagella associated protein 20)
- CHGA (chromogranin A)
- CHGB (chromogranin B)
- CHRNA3 (cholinergic receptor nicotinic alpha 3 subunit)
- CHRNB4 (cholinergic receptor nicotinic beta 4 subunit)
- CYB561 (cytochrome b561)
- DBH (dopamine beta-hydroxylase)
- DDC (dopa decarboxylase)
- DGKK (diacylglycerol kinase kappa)
- DISP2 (dispatched RND transporter family member 2)
- DKK3 (dickkopf Wnt signaling pathway inhibitor 3)
- DRD2 (dopamine receptor D2)
- DRGX (dorsal root ganglia homeobox)
- DUSP26 (dual specificity phosphatase 26)
- DYNC1I1 (dynein cytoplasmic 1 intermediate chain 1)
- ELAVL4 (ELAV like RNA binding protein 4)
- FAIM2 (Fas apoptotic inhibitory molecule 2)
- FAM163A (family with sequence similarity 163 member A)
- FAM163B (family with sequence similarity 163 member B)
- GCH1 (GTP cyclohydrolase 1)
- HAND2 (heart and neural crest derivatives expressed 2)
- HCN1 (hyperpolarization activated cyclic nucleotide gated potassium channel 1)
- HNRNPUL2-BSCL2 (HNRNPUL2-BSCL2 readthrough (NMD candidate))
- HTATSF1 (HIV-1 Tat specific factor 1)
- INA (internexin neuronal intermediate filament protein alpha)
- JPH4 (junctophilin 4)
- KCNG4 (potassium voltage-gated channel modifier subfamily G member 4)
- KCNH5 (potassium voltage-gated channel subfamily H member 5)
- KCNQ2 (potassium voltage-gated channel subfamily Q member 2)
- L1CAM (L1 cell adhesion molecule)
- MAB21L1 (mab-21 like 1)
- MAP6 (microtubule associated protein 6)
- MARCHF4 (membrane associated ring-CH-type finger 4)
- MLLT11 (MLLT11 transcription factor 7 cofactor)
- MYH15 (myosin heavy chain 15)
- NAP1L5 (nucleosome assembly protein 1 like 5)
- NDRG4 (NDRG family member 4)
- NEUROD4 (neuronal differentiation 4)
- NLRP1 (NLR family pyrin domain containing 1)
- NSG2 (neuronal vesicle trafficking associated 2)
- NYAP1 (neuronal tyrosine phosphorylated phosphoinositide-3-kinase adaptor 1)
- P2RX6 (purinergic receptor P2X 6)
- PAK3 (p21 (RAC1) activated kinase 3)
- PHOX2A (paired like homeobox 2A)
- PHOX2B (paired like homeobox 2B)
- PLCXD3 (phosphatidylinositol specific phospholipase C X domain containing 3)
- PRLHR (prolactin releasing hormone receptor)
- PTPRN (protein tyrosine phosphatase receptor type N)
- RAB3C (RAB3C, member RAS oncogene family)
- RIMBP2 (RIMS binding protein 2)
- RIPPLY2 (ripply transcriptional repressor 2)
- RUNDC3A (RUN domain containing 3A)
- SCG2 (secretogranin II)
- SCG5 (secretogranin V)
- SEZ6L2 (seizure related 6 homolog like 2)
- SHC1 (SHC adaptor protein 1)
- SHF (Src homology 2 domain containing F)
- SLC18A1 (solute carrier family 18 member A1)
- SLC24A2 (solute carrier family 24 member 2)
- SLC6A2 (solute carrier family 6 member 2)
- SPOCK3 (SPARC (osteonectin), cwcv and kazal like domains proteoglycan 3)
- ST8SIA3 (ST8 alpha-N-acetyl-neuraminide alpha-2,8-sialyltransferase 3)
- STMN2 (stathmin 2)
- SYP (synaptophysin)
- SYT4 (synaptotagmin 4)
- TAGLN3 (transgelin 3)
- TBX20 (T-box transcription factor 20)
- TCEAL6 (transcription elongation factor A like 6)
- TCEAL7 (transcription elongation factor A like 7)
- TERF2IP (TERF2 interacting protein)
- TH (tyrosine hydroxylase)
- TLX2 (T cell leukemia homeobox 2)
- TMEM130 (transmembrane protein 130)
- TMEM179 (transmembrane protein 179)
- TMOD1 (tropomodulin 1)
- TPBGL (trophoblast glycoprotein like)
- TSTD2 (thiosulfate sulfurtransferase like domain containing 2)
- TUB (TUB bipartite transcription factor)
- UCHL1 (ubiquitin C-terminal hydrolase L1)
- UNC80 (unc-80 subunit of NALCN channel complex)
- VAT1L (vesicle amine transport 1 like)
- YPEL4 (yippee like 4)
- ZC3H11D (zinc finger CCCH-type containing 11D)
- ZFR2 (zinc finger RNA binding protein 2)

Gene list: LINC01776
